Organism: Caenorhabditis elegans
Source: Alliance of Genome Resources disease annotations
Evidence codes: IEA electronic annotation

Associated genes (1):
- ocrl-1 (Rho-GAP domain-containing protein): implicated via orthology, IEA based on OCRL (Hsa)

Disease: Dent disease 2
A Dent disease that is characterized by low molecular weight proteinuria and other features of Fanconi syndrome but typically do not include proximal renal tubular acidosis and that has material basis in mutation in the OCRL gene on chromosome Xq26.
Identifier: DOID:0081454
Synonyms: DENT2; dent disease type 2
Parent terms: is a Dent disease
